microRNA set: Cand2
Species: Mus musculus
Database: miEAA, miRTarBase mature

microRNAs (4):
mmu-miR-3470a, mmu-miR-3110-5p, mmu-miR-3087-3p, mmu-miR-5125
